Organism: Homo sapiens
Source: Alliance of Genome Resources disease annotations
Evidence codes: IAGP association of genotype and phenotype; IEA electronic annotation

Associated genes (1):
- FARS2 (phenylalanyl-tRNA synthetase 2, mitochondrial): implicated via orthology, IEA based on PheRS-m (Dme) | implicated, IAGP

Disease: hereditary spastic paraplegia 77
A hereditary spastic paraplegia that has material basis in mutation in the FARS2 gene on chromosome 6p25.
Identifier: DOID:0110822
Synonyms: autosomal recessive spastic paraplegia 77; SPG77
Parent terms: is a autosomal recessive disease; is a hereditary spastic paraplegia
